GO term: regulation of mitotic centrosome separation
Species: Macaca mulatta
Database: Gene Ontology annotations
Description: Any process that modulates the frequency, rate or extent of the separation of duplicated centrosome components at the beginning of mitosis.
Identifier: GO:0046602
Parent terms: is a regulation of cell cycle process
Regulates: regulates mitotic centrosome separation
Child terms with annotated genes: positive regulation of mitotic centrosome separation (2)
Aspect: biological process
Evidence codes: IEA electronic annotation

Genes annotated directly: involved in, IEA (4):
- CEP85 (centrosomal protein 85)
- KIF11 (kinesin family member 11)
- MAP9 (microtubule associated protein 9)
- NEK2 (NIMA related kinase 2)

Further genes annotated to more specific terms (2):
NSFL1C, UBXN2B
